# peroxisome biogenesis disorder 5B

Organism: Xenopus laevis
Source: Alliance of Genome Resources disease annotations
Evidence codes: IEA electronic annotation

A peroxisomal biogenesis disorder that is characterized by the overlapping phenotypes of neonatal adrenoleukodystrophy and infantile Refsum disease and that has material basis in homozygous or compound heterozygous mutation in the PEX2 gene on chromosome 8q21.

Associated genes (1):
- pex2.L (peroxisomal biogenesis factor 2 L homeolog): implicated via orthology, IEA based on PEX2 (Hsa)

Identifier: DOID:0081434
Synonyms: PBD5B
Parent terms: is a autosomal recessive disease; is a peroxisomal biogenesis disorder
